spinal cord motor neuron differentiation (GO:0021522)
Homo sapiens, miEAA, GO Annotations indirect mature

microRNAs (182):
hsa-let-7d-5p, hsa-miR-106a-5p, hsa-miR-106b-5p, hsa-miR-1193, hsa-miR-122b-3p, hsa-miR-1250-3p, hsa-miR-1251-5p, hsa-miR-1252-5p, hsa-miR-1253, hsa-miR-1267, hsa-miR-1279, hsa-miR-128-3p, hsa-miR-1287-3p, hsa-miR-129-1-3p, hsa-miR-129-2-3p, hsa-miR-129-5p, hsa-miR-1292-5p, hsa-miR-130a-3p, hsa-miR-130b-3p, hsa-miR-132-3p, hsa-miR-133a-3p, hsa-miR-138-5p, hsa-miR-139-3p, hsa-miR-140-5p, hsa-miR-1468-3p,
hsa-miR-151a-5p, hsa-miR-152-5p, hsa-miR-153-5p, hsa-miR-17-5p, hsa-miR-182-3p, hsa-miR-185-3p, hsa-miR-191-5p, hsa-miR-19a-3p, hsa-miR-19b-3p, hsa-miR-203a-5p, hsa-miR-204-5p, hsa-miR-20a-5p, hsa-miR-20b-5p, hsa-miR-21-3p, hsa-miR-211-5p, hsa-miR-212-3p, hsa-miR-218-2-3p, hsa-miR-2392, hsa-miR-25-3p, hsa-miR-2681-5p, hsa-miR-299-5p, hsa-miR-301a-3p, hsa-miR-301b-3p, hsa-miR-3065-5p, hsa-miR-30a-5p,
hsa-miR-30b-5p, hsa-miR-30c-5p, hsa-miR-30d-5p, hsa-miR-30e-5p, hsa-miR-31-5p, hsa-miR-3127-3p, hsa-miR-3134, hsa-miR-3158-5p, hsa-miR-3163, hsa-miR-3180-5p, hsa-miR-3187-3p, hsa-miR-32-5p, hsa-miR-335-3p, hsa-miR-335-5p, hsa-miR-338-3p, hsa-miR-340-5p, hsa-miR-3529-3p, hsa-miR-3613-3p, hsa-miR-3616-5p, hsa-miR-3618, hsa-miR-3622b-5p, hsa-miR-363-3p, hsa-miR-3658, hsa-miR-3662, hsa-miR-3666,
hsa-miR-367-3p, hsa-miR-369-3p, hsa-miR-4276, hsa-miR-4278, hsa-miR-4279, hsa-miR-4295, hsa-miR-4307, hsa-miR-4315, hsa-miR-432-3p, hsa-miR-4428, hsa-miR-4434, hsa-miR-4435, hsa-miR-4470, hsa-miR-4475, hsa-miR-4516, hsa-miR-4531, hsa-miR-4539, hsa-miR-454-3p, hsa-miR-4656, hsa-miR-4659a-5p, hsa-miR-4659b-5p, hsa-miR-4687-5p, hsa-miR-4688, hsa-miR-4701-5p, hsa-miR-4720-5p,
hsa-miR-4776-3p, hsa-miR-4790-5p, hsa-miR-4795-5p, hsa-miR-4799-3p, hsa-miR-4802-3p, hsa-miR-489-3p, hsa-miR-5190, hsa-miR-519a-3p, hsa-miR-519b-3p, hsa-miR-519c-3p, hsa-miR-519d-3p, hsa-miR-520a-5p, hsa-miR-525-5p, hsa-miR-526b-3p, hsa-miR-539-5p, hsa-miR-548a-3p, hsa-miR-548ac, hsa-miR-548ae-3p, hsa-miR-548ah-3p, hsa-miR-548aj-3p, hsa-miR-548aj-5p, hsa-miR-548am-3p, hsa-miR-548aq-3p, hsa-miR-548ar-3p, hsa-miR-548aw,
hsa-miR-548az-3p, hsa-miR-548az-5p, hsa-miR-548bb-3p, hsa-miR-548c-3p, hsa-miR-548d-3p, hsa-miR-548e-3p, hsa-miR-548f-3p, hsa-miR-548f-5p, hsa-miR-548g-5p, hsa-miR-548h-3p, hsa-miR-548j-3p, hsa-miR-548s, hsa-miR-548t-5p, hsa-miR-548x-3p, hsa-miR-548x-5p, hsa-miR-548z, hsa-miR-555, hsa-miR-5571-5p, hsa-miR-5582-3p, hsa-miR-5588-5p, hsa-miR-5590-5p, hsa-miR-561-3p, hsa-miR-5684, hsa-miR-5696, hsa-miR-5703,
hsa-miR-573, hsa-miR-576-3p, hsa-miR-579-3p, hsa-miR-588, hsa-miR-596, hsa-miR-597-3p, hsa-miR-602, hsa-miR-6082, hsa-miR-6085, hsa-miR-618, hsa-miR-664b-3p, hsa-miR-6740-5p, hsa-miR-6743-5p, hsa-miR-6749-3p, hsa-miR-6756-3p, hsa-miR-6779-3p, hsa-miR-6789-5p, hsa-miR-6813-5p, hsa-miR-6824-5p, hsa-miR-6832-3p, hsa-miR-6853-5p, hsa-miR-6882-5p, hsa-miR-6884-3p, hsa-miR-6885-3p, hsa-miR-6886-3p,
hsa-miR-7159-5p, hsa-miR-7845-5p, hsa-miR-92a-3p, hsa-miR-92b-3p, hsa-miR-93-5p, hsa-miR-95-5p, hsa-miR-98-5p
